Phenotype: optic nerve atrophy
Species: Mus musculus
Database: Mouse Genome Informatics, Mammalian Phenotype annotations of single-gene genotypes
Description: acquired diminution of the size of the optic nerve, associated with wasting as from death and reabsorption of cells, diminished cellular proliferation, decreased cellular volume, pressure, ischemia, malnutrition, reduced function or malfunction, or hormonal changes
Identifier: MP:0001059
Synonyms: atrophic optic nerve; atrophy of optic nerve
Parent terms: is a small optic nerve

Genes whose perturbation gives this phenotype (10):
- Elp1 (elongator complex protein 1): Elp1<tm1.2Id>/Elp1<tm1.2Id> PMID:22922231
- Rybp (RING1 and YY1 binding protein): Rybp<tm1Nisa>/Rybp<+> PMID:17470285
- Mettl23 (methyltransferase like 23): Mettl23<em1Tiwata>/Mettl23<+> PMID:36099048; Mettl23<em1Tiwata>/Mettl23<em1Tiwata> PMID:36099048; Mettl23<em2Tiwata>/Mettl23<+> PMID:36099048; 1 more
- Sh3pxd2b (SH3 and PX domains 2B): Sh3pxd2b<nee>/Sh3pxd2b<nee> PMID:21282566
- Bbs4 (Bardet-Biedl syndrome 4): Bbs4<Gt1Nk>/Bbs4<Gt1Nk> PMID:16794820
- Ndufs4 (NADH:ubiquinone oxidoreductase core subunit S4): Ndufs4<tm1.1Rpa>/Ndufs4<tm1.1Rpa> PMID:20534480
- Slc25a46 (solute carrier family 25, member 46): Slc25a46<atc>/Slc25a46<atc> PMID:28376086
- Prss56 (serine protease 56): Prss56<glcr4>/Prss56<glcr4> PMID:21532570
- Rpl24 (ribosomal protein L24): Rpl24<Bst>/Rpl24<+> PMID:8589526
- Taco1 (translational activator of mitochondrially encoded cytochrome c oxidase I): Taco1<m1Anu>/Taco1<m1Anu> PMID:27319982
